abnormal postnatal growth/weight/body size
Mus musculus (genes given as human orthologs), Harmonizome dataset MPO Gene-Phenotype Associations

increased or decreased average body size, weight or growth characteristic abnormalities manifesting after birth (Mammalian Phenotype Ontology, MP_0002089)

Link: http://www.informatics.jax.org/searches/Phat.cgi?id=MP:0002089
Set type: phenotype
Association: gene-phenotype associations from phenotyping studies of knockout mice
Measurement: association by various assays depending on phenotype

Genes (2155):
A2M, AAAS, ABCA1, ABCA2, ABCB11, ABCC10, ABCC4, ABCC9, ABCG1, ABCG5, ABHD5, ABL1, ABL2, ACACB, ACADVL, ACAN, ACAP3, ACE, ACHE, ACOT11, ACOT13, ACOX1, ACP1, ACP2, ACSL3,
ACSL4, ACSS1, ACTA1, ACTB, ACTC1, ACTG1, ACTN4, ADA, ADAM17, ADAM22, ADAMTS1, ADCY3, ADCY8, ADCYAP1, ADCYAP1R1, ADD1, ADGRF5, ADGRG6, ADH1C, ADH5, ADH7, ADIPOQ, ADIPOR1, ADIPOR2, ADK,
ADRA1B, ADRA2B, ADRB2, ADRB3, AEBP1, AFF1, AFF2, AFF4, AFG3L2, AFM, AGA, AGER, AGL, AGPAT2, AGR2, AGRN, AGRP, AGT, AGTPBP1, AGTR1, AGTR2, AHCYL1, AHI1, AHNAK, AHR,
AHSG, AIFM1, AIRE, AIRN, AK7, AKAP6, AKAP9, AKR1B1, AKT1, AKT2, ALDH1A2, ALDH5A1, ALG13, ALKBH1, ALMS1, ALOXE3, ALPI, ALPL, ALS2, AMACR, ANGPTL2, ANGPTL6, ANK1, ANK2, ANKH,
ANKRD11, ANKRD26, ANKS1B, ANO1, ANP32B, ANXA1, ANXA2, ANXA7, AP1G1, AP3D1, AP3S2, APBA1, APBA2, APC, APC2, APEX2, APLN, APLNR, APLP1, APOBEC2, APOC3, APOE, APP, APRT, AQP1,
AQP11, AQP2, AQP3, AQP5, AQP7, AR, ARAF, ARCN1, ARHGAP1, ARHGAP35, ARHGAP5, ARID3A, ARID4A, ARID5B, ARIH2, ARL3, ARL4D, ARL6IP5, ARPC2, ARPC3, ARRDC3, ARSB, ARX, ASIP, ASL,
ASNS, ASPA, ASPM, ASS1, ASXL1, ASXL2, ATAD1, ATAD2B, ATCAY, ATE1, ATF2, ATF4, ATF5, ATG7, ATM, ATN1, ATOX1, ATP12A, ATP1A3, ATP2A2, ATP2B2, ATP5F1A, ATP6V0A4, ATP7A, ATP7B,
ATP8A1, ATP8A2, ATP8B1, ATR, ATRN, ATRX, ATXN1, ATXN1L, ATXN2, ATXN7, AVPR2, AXIN1, AZGP1, B3GALT2, B3GNT5, B3GNT6, B4GALT1, B9D1, BACE1, BAD, BAG3, BAMBI, BARHL2, BARX2, BASP1,
BAX, BAZ1B, BBIP1, BBS1, BBS12, BBS2, BBS4, BBS5, BBX, BCAM, BCAT2, BCKDK, BCL2, BCL6, BCLAF1, BCO1, BCR, BCS1L, BDNF, BGN, BHLHA15, BHLHE22, BHMT, BICC1, BLM,
BLMH, BLOC1S6, BMAL1, BMP2, BMP4, BMP5, BMP6, BMP7, BMPER, BNIP3L, BPNT2, BRAF, BRCA1, BRCA2, BRD2, BRD4, BRPF1, BRS3, BSCL2, BSG, BSND, BSX, BTD, BTK, BTRC,
BUB1B, C1GALT1, C1GALT1C1, C3, C3AR1, C8orf44-SGK3, CA2, CA5A, CA8, CACNA1A, CACNA1B, CACNA1D, CACNA1E, CACNA1G, CACNA1H, CACNA2D2, CACNB4, CACNG2, CADM1, CADPS2, CAMK4, CAMKK2, CAND2, CANX, CAPN3,
CAPN5, CAPN7, CARTPT, CASK, CASP3, CASP9, CASQ1, CASR, CAV1, CAVIN1, CAVIN3, CBFA2T2, CBL, CBS, CBX2, CBX5, CBX6, CBX7, CBY1, CC2D1A, CCDC80, CCDC88A, CCKBR, CCL13, CCNB2,
CCND1, CCR10, CCR2, CD14, CD151, CD200, CD2AP, CD36, CD74, CDC42, CDK2, CDK4, CDK5RAP2, CDK6, CDKAL1, CDKN1A, CDKN1B, CDKN1C, CDKN2C, CDO1, CDON, CDX2, CEACAM1, CEBPA, CELF1,
CELF4, CELSR1, CENPB, CEP19, CEP290, CER1, CERK, CERS1, CERS3, CERS6, CFL1, CFL2, CFTR, CGA, CHD1, CHD2, CHD7, CHGA, CHN1, CHRD, CHRM2, CHRM3, CHRM4, CHRNA3, CHRNA9,
CHRNE, CHST11, CHST14, CHTF18, CHUK, CIC, CIDEB, CIDEC, CINP, CISD2, CIT, CKAP5, CKS1B, CLCF1, CLCN1, CLCN3, CLCN7, CLDN1, CLDN7, CLEC16A, CLIC4, CLIP2, CLK1, CLOCK, CLPP,
CLPS, CLSTN3, CLTRN, CMKLR2, CNGA2, CNGB1, CNIH1, CNOT3, CNP, CNPY3, CNR1, CNTN1, CNTNAP1, CNTNAP2, COL10A1, COL11A2, COL12A1, COL13A1, COL17A1, COL19A1, COL1A1, COL1A2, COL2A1, COL3A1, COL4A1,
COL4A3, COL4A4, COL4A5, COL5A2, COL5A3, COL6A3, COL7A1, COLQ, COMMD3-BMI1, COMP, COP1, COPS5, COQ9, CORIN, COX4I2, COX6A1, CPAP, CPE, CPLX1, CPT1C, CRBN, CREB3L1, CREBBP, CRH, CRHBP,
CRKL, CRLF3, CRTAP, CRTC1, CRTC3, CSF1, CSF1R, CSF2, CSGALNACT1, CSHL1, CSMD1, CSNK1D, CSNK2A1, CSPG4, CSRP3, CST6, CTBP1, CTC1, CTF1, CTH, CTNNA2, CTNNB1, CTSA, CTSC, CTSD,
CTSF, CTSK, CTSV, CTTN, CUL4B, CUL7, CUL9, CUX1, CXCL14, CXCR2, CXCR4, CYBB, CYCS, CYLD, CYP11A1, CYP11B1, CYP19A1, CYP1A1, CYP20A1, CYP24A1, CYP27B1, CYP7A1, CYS1, DAAM2, DAB1,
DACT3, DAGLA, DAZAP1, DBH, DBI, DBN1, DBNL, DCHS1, DCR, DCX, DDB2, DDC, DDI2, DDIT3, DDO, DDR1, DDR2, DDX17, DDX52, DEDD, DEGS1, DERL2, DGAT1, DGAT2, DHCR24,
DIAPH1, DIO1, DIO2, DIO3, DKK2, DLG1, DLG2, DLG4, DLG5, DLK1, DLL1, DLL3, DLX1, DLX5, DMBX1, DMD, DMTF1, DMXL2, DNAAF2, DNAH5, DNAJA1, DNAJC19, DNAJC3, DNAJC5, DNAJC6,
DNASE1L2, DNM1L, DNM2, DNM3OS, DNMT1, DNMT3A, DNMT3B, DOCK7, DOK1, DPCD, DPP4, DRD1, DRD2, DRD3, DRG2, DSC1, DSE, DSG3, DSG4, DST, DUOX2, DUSP1, DUSP3, DUSP6, DYM,
DYNC1H1, DYRK1A, E2F1, E2F3, E2F4, EBF1, EBF2, EBP, EDA, EDARADD, EDN2, EDNRB, EED, EEF1A2, EFEMP1, EGFR, EGLN1, EGR1, EGR2, EHD1, EIF2AK3, EIF2AK4, EIF3C, EIF3M, EIF4EBP1,
EIF4H, EIF6, ELF3, ELK4, ELMOD1, ELOVL4, EN1, ENAH, ENG, ENPP1, ENTPD5, EP300, EPB41L5, EPC1, EPCAM, EPG5, EPM2A, EPM2AIP1, EPS8L1, ERBB3, ERCC1, ERCC2, ERCC4, ERCC5, ERCC6,
EREG, ERI1, ERP44, ERVFRD-1, ESAM, ESR1, ESR2, ESRRA, ESX1, ESYT3, ETHE1, ETS1, ETV1, ETV5, EVC, EVX2, EWSR1, EYA3, EYA4, EZR, F3, FABP2, FABP5, FADS2, FAH,
FAM117B, FAM20C, FANCA, FANCD2, FARSA, FAS, FBLN1, FBN2, FBXL20, FBXO11, FBXW8, FCGR2B, FEN1, FERMT1, FES, FEZ1, FEZF2, FFAR2, FFAR3, FFAR4, FGF10, FGF14, FGF21, FGF23, FGF8,
FGF9, FGFR1, FGFR2, FGFR3, FGFR4, FGFRL1, FGL1, FHL1, FIG4, FIGN, FKBP4, FKBP8, FKRP, FLG, FLNB, FLT3, FLVCR1, FMR1, FOS, FOSB, FOSL2, FOXA1, FOXA2, FOXB1, FOXF2,
FOXJ1, FOXK1, FOXL1, FOXL2, FOXN1, FOXO1, FOXP2, FOXP3, FOXS1, FREM1, FSHR, FTO, FUOM, FUS, FUT8, FXR1, FXYD4, FZD2, FZD4, FZD9, G0S2, G6PC1, G6PC3, GABBR1, GABBR2,
GABRA1, GABRB3, GABRG2, GAD2, GAL, GALC, GALNT3, GALP, GAMT, GAN, GAP43, GARS1, GATA2, GATA3, GATM, GBA1, GBP3, GCG, GCK, GDF15, GDF3, GDF5, GDF6, GFAP, GFI1,
GFRA2, GFUS, GGA1, GGA3, GGT1, GHR, GHRH, GHRHR, GHSR, GIGYF2, GIMAP1-GIMAP5, GIMAP6, GIPC1, GIT1, GJA1, GJB1, GLB1, GLCE, GLG1, GLI2, GLIS3, GLP1R, GLRA1, GLRB, GNA11,
GNAI2, GNAL, GNAO1, GNAS, GNAZ, GNB5, GNE, GNG3, GNPAT, GNPTAB, GNRH1, GNRHR, GOLM1, GPAM, GPBAR1, GPC3, GPD2, GPER1, GPI, GPR12, GPR132, GPR15, GPR21, GPR22, GPR26,
GPR39, GPR50, GPR85, GPRC6A, GPSM1, GPX1, GRB10, GRB14, GRB2, GRHL1, GRIA1, GRIA2, GRIA3, GRIA4, GRID1, GRID2, GRIK1, GRIK2, GRIN1, GRIN2B, GRIN2D, GRIN3B, GRIP1, GRM1, GRM5,
GRM8, GSK3A, GSTP1, GSTZ1, GSX1, GTF2I, GTF2IRD1, GUCY1B1, GUCY2C, GUSB, H19, H2AX, H3-3A, H6PD, HADH, HADHB, HAGLR, HAMP, HAND1, HAP1, HAPLN1, HAVCR2, HAX1, HBEGF, HBZ,
HCN2, HCN4, HCRT, HDAC2, HDAC4, HDAC6, HDC, HELLS, HELT, HERC1, HERC2, HERC3, HES1, HES7, HEXA, HEXB, HEY2, HFE, HHAT, HIF1AN, HINT1, HIP1, HIPK2, HK1, HK2,
HLA-DMA, HLA-DQB1, HMGA1, HMGA2, HMGB1, HMGN3, HMOX1, HMX1, HMX2, HMX3, HNF1A, HNF4G, HNRNPD, HOXA13, HOXA2, HOXA5, HOXA9, HOXB1, HOXB2, HOXB4, HOXB8, HOXC10, HOXC13, HOXC8, HOXC9,
HOXD13, HP1BP3, HPN, HPRT1, HR, HRC, HRH1, HRH3, HS6ST1, HSD11B1, HSD17B2, HSD17B4, HSD3B7, HSF1, HSPA4L, HSPA5, HSPG2, HTR1B, HTR2B, HTR2C, HTR3A, HTR4, HTR6, HTRA2, HTT,
HYDIN, IAPP, IBSP, ICAM1, ICMT, ID1, ID2, ID4, IDS, IDUA, IFRD1, IFT20, IFT38, IFT80, IFT88, IGF1, IGF1R, IGF2, IGF2BP1, IGF2R, IGFALS, IGFBP3, IGFBP4, IGHMBP2, IHH,
IKBKE, IKBKG, IKZF1, IKZF2, IL10, IL15, IL17RE, IL18, IL1R1, IL1RN, IL2, IL22, IL2RA, IL2RB, IL4R, IL5, IL6, IL6ST, IMMP2L, ING1, INHA, INHBA, INPP4A, INPP5D, INPP5K,
INPPL1, INS, INSIG1, INSR, INVS, IP6K1, IRAK3, IRS1, IRS2, IRS4, IRX5, ITGA11, ITGA9, ITGB1, ITGB1BP1, ITPA, ITPKB, ITPR1, ITPR3, ITPRID2, ITSN1, JAK1, JAM3, JUN, JUND,
KALRN, KAT14, KAT2A, KAT6A, KAT6B, KCNA1, KCNA2, KCNA3, KCNAB2, KCNJ1, KCNJ10, KCNJ11, KCNJ12, KCNJ16, KCNJ6, KCNK5, KCNMA1, KCNN2, KCNQ1, KCNQ1OT1, KCNQ2, KCNQ3, KDM2B, KDM3A, KDM4D,
KDM5A, KDM6A, KEAP1, KHDRBS1, KIAA1549L, KIF14, KIF19, KIF26A, KIF27, KIF3A, KIRREL1, KISS1, KISS1R, KIT, KITLG, KL, KLB, KLC1, KLF15, KLF3, KLF6, KLF7, KLHDC2, KLK4, KMT2A,
KMT2C, KMT2E, KMT5B, KPTN, KRT1, KRT10, KRT16, KRT25, KRT4, KRT6B, KRT7, KRT8, KSR2, KY, L1CAM, L3MBTL2, LACTB2, LAMA2, LAMA3, LAMA4, LAMA5, LAMB2, LAMC1, LAMP2, LARGE1,
LASP1, LATS1, LBR, LCLAT1, LDB3, LDHA, LDLR, LEF1, LEP, LEPR, LFNG, LGI1, LGI4, LGMN, LGR4, LHCGR, LHX3, LHX8, LIF, LIFR, LIG1, LIG4, LIN28A, LIN28B, LIN7C,
LIN9, LIPA, LIPE, LIPI, LMF1, LMNA, LMNB1, LMO7, LMX1A, LOC102724788, LORICRIN, LPAR1, LPIN1, LPL, LRIG1, LRIG2, LRP4, LRP5, LRP6, LRRC7, LRRK1, LRTOMT, LSAMP, LTA, LTB,
LTBP1, LTBP3, LTN1, LUM, MACROD2, MAD2L2, MAF, MAFA, MAFG, MAGEL2, MAGOH, MAML1, MAN2B1, MAP1B, MAP2, MAP2K2, MAP3K4, MAP3K8, MAPK1, MAPK13, MAPK8, MAPK8IP2, MAPKAPK2, MAPKBP1, MAPT,
MARCHF9, MARCKS, MARK2, MARK3, MARK4, MARVELD2, MASP1, MATN3, MBD5, MBOAT4, MBOAT7, MC3R, MC4R, MCHR1, MCOLN1, MCOLN3, MCPH1, MCU, MDC1, MDFI, MDM2, ME1, MECOM, MECP2, MED1,
MED22, MED30, MEFV, MEG3, MEP1B, MESP2, MEST, MET, METTL24, MEX3C, MFSD2A, MGAT2, MGAT4A, MGP, MIA3, MIB2, MIER1, MIGA2, MIR140, MIR205, MIR378A, MIR96, MITF, MKKS, MLLT3,
MMP14, MMP16, MMP19, MMP2, MMP7, MMP9, MMUT, MNT, MOCS1, MOGAT2, MPV17, MPZL3, MRAP2, MRO, MSI2, MSTN, MT-CO1, MTA2, MTARC2, MTERF2, MTF2, MTHFD1, MTHFR, MTM1, MTMR2,
MTOR, MTRR, MTUS1, MUC2, MUC5B, MUSK, MXRA7, MYB, MYBL1, MYBPC3, MYC, MYCN, MYH1, MYH10, MYH11, MYH4, MYL11, MYO10, MYO5A, MYO6, MYO7A, MYOF, MYOZ1, MYSM1, NACA,
NACAD, NAGLU, NAGS, NAV2, NBEA, NBN, NCAM1, NCF1, NCOA1, NCOA2, NCOA3, NCOR1, NCOR2, NDC1, NDFIP1, NDRG1, NDUFS3, NDUFS4, NDUFS6, NEB, NECTIN1, NEDD4, NEGR1, NEIL1, NEK1,
NEK7, NEU1, NEURL2, NEUROD1, NEUROD2, NEUROD4, NEUROG2, NEUROG3, NFAT5, NFE2, NFE2L2, NFIA, NFIC, NFIL3, NFIX, NFKB1, NFKB2, NFKBIA, NFXL1, NGF, NGFR, NHERF4, NHLH2, NINJ1, NIPBL,
NKD1, NKX1-1, NKX2-2, NKX2-3, NKX3-2, NLGN3, NLK, NLRC3, NLRP3, NLRP6, NLRX1, NME1, NMU, NMUR2, NOCT, NOD2, NODAL, NOS1, NOS1AP, NOS2, NOS3, NOTCH1, NOTCH3, NOX3, NOX4,
NPAS3, NPB, NPBWR1, NPC1, NPC1L1, NPC2, NPEPPS, NPHS2, NPPC, NPR2, NPR3, NPTN, NPY, NPY1R, NPY2R, NPY4R, NPY5R, NPY6RP, NQO1, NR0B2, NR1D1, NR1H4, NR1I3, NR2C2, NR2E1,
NR2F2, NR3C2, NR5A1, NRARP, NRAS, NRCAM, NRDC, NRG1, NRG2, NRIP1, NRN1, NRP1, NRP2, NRXN2, NSD2, NSDHL, NSUN2, NTF3, NTRK1, NTRK2, NTRK3, NTS, NTSR1, NUAK2, NUP133,
NXN, OAT, OCA2, OCLN, OMA1, ONECUT1, OPA1, OPA3, OPRM1, ORAI1, OSMR, OSTM1, OTC, OTP, OTUD7B, OTX1, OTX2, OVOL1, OXR1, P2RX6, P2RX7, PA2G4, PACS2, PADI4, PAFAH1B1,
PAH, PANK1, PANK2, PAPPA, PAPPA2, PAPSS2, PARK7, PARL, PARP1, PARVB, PASK, PATZ1, PAX1, PAX3, PAX4, PAX5, PAX6, PAX7, PAX8, PAX9, PBX1, PBX3, PC, PCDH10, PCDH15,
PCDH18, PCGF2, PCK1, PCLO, PCMT1, PCNA, PCSK1, PCSK1N, PDE10A, PDE3B, PDE4D, PDE6B, PDGFA, PDGFB, PDGFRA, PDGFRB, PDLIM7, PDPK1, PDSS2, PDX1, PDXK, PDYN, PEA15, PEDS1, PEG3,
PEPD, PER1, PER2, PEX1, PEX11A, PEX11B, PEX13, PEX2, PEX5, PEX7, PFDN1, PFN1, PGAP3, PGF, PGLYRP1, PGLYRP2, PGLYRP3, PGLYRP4, PHB1, PHB2, PHC1, PHEX, PHF2, PHIP, PHOSPHO1,
PHOX2A, PHYH, PI4K2A, PIAS1, PIAS2, PICALM, PIK3C2A, PIK3CA, PIK3CB, PIK3CG, PIKFYVE, PIN1, PINK1, PIP4K2B, PITPNA, PITX1, PITX2, PITX3, PKD1, PKD2, PKHD1, PKNOX1, PKP3, PLA2G1B, PLA2G4A,
PLA2G6, PLAG1, PLAGL2, PLAU, PLCB1, PLCB4, PLCD1, PLD4, PLEC, PLEKHA1, PLG, PLIN1, PLIN2, PLK2, PLP1, PLPPR4, PLSCR3, PLVAP, PLXNA2, PMCH, PMM2, PMP22, PNLIP, PNLIPRP2, PNPLA2,
PNPLA8, PNRC2, POFUT1, POLB, POLDIP2, POLG, POLR2A, POMC, POMGNT1, POPDC2, POR, POSTN, POU1F1, POU2AF1, POU3F1, POU3F2, POU4F3, PPARA, PPARD, PPARG, PPARGC1A, PPARGC1B, PPIB, PPM1D, PPM1L,
PPP1R13B, PPP1R13L, PPP1R3A, PPP1R3B, PPP1R9B, PPP3CA, PPP3CB, PPP5C, PRCP, PRDM4, PRDX3, PREP, PREX1, PREX2, PRF1, PRKAB1, PRKAB2, PRKACA, PRKAR2B, PRKCD, PRKCE, PRKCH, PRKCI, PRKDC, PRKG2,
PRKN, PRKRA, PRLH, PRLHR, PRLR, PRMT3, PROKR2, PROP1, PROX1, PRRX1, PRSS8, PRX, PSAP, PSEN1, PSMD4, PSME3, PTCH1, PTF1A, PTGER1, PTGES3, PTGS2, PTH1R, PTHLH, PTK2, PTP4A2,
PTP4A3, PTPN1, PTPN11, PTPN13, PTPN14, PTPN2, PTPN3, PTPN6, PTPN9, PTPRA, PTPRD, PTPRS, PTRH2, PTS, PTTG1, PUM1, PURA, PYY, RAB27A, RAB6B, RAB8A, RAD18, RAD50, RAF1, RAG2,
RAI1, RAMP3, RANBP1, RANBP9, RAP1B, RAPGEF3, RARA, RARB, RARG, RASD2, RASGRF1, RASSF2, RASSF9, RAX, RB1, RBL1, RBM4, RBMX, RBP1, RC3H1, RC3H2, RCAN1, RCAN2, RCE1, RDH16,
REC8, RECQL4, RELA, RELB, RELN, REN, RERE, RET, RETREG3, REV1, RFX3, RGN, RGPD1, RGS10, RGS4, RGS5, RGS7, RHBDF1, RHCG, RHOB, RHOBTB3, RIF1, RIGI, RIMS2, RIPK1,
RIPPLY2, RLF, RLN1, RLN3, RMI1, RND3, RNF10, RNF213, RNF8, ROCK1, ROCK2, ROR2, RORA, RORB, RORC, RPL24, RPL27A, RPL29, RPL38, RPS6KA3, RPS6KB1, RPS7, RRAS2, RRM2B, RSBN1,
RSPH1, RUNX1, RUNX1T1, RUNX2, RUNX3, RXRA, RYK, RYR1, RYR2, SACK1G, SAFB, SAMD4A, SAT1, SATB1, SBNO2, SCAP, SCD, SCG5, SCGB1A1, SCIMP, SCN1A, SCN1B, SCN2A, SCN3A, SCN4A,
SCN8A, SCNN1B, SCNN1G, SCP2, SCYL1, SDC3, SEC61A1, SELE, SELENOK, SELENOM, SELENON, SELENOP, SELP, SEMA3A, SEMA3F, SEPTIN8, SERF1A, SERINC1, SERP1, SERPINA12, SERPINE1, SERPINI2, SERTAD2, SETD5, SFN,
SFRP1, SFRP2, SFRP5, SFTPC, SFTPD, SGCB, SGCG, SGK1, SGMS1, SGMS2, SGPL1, SGPP1, SH2B1, SH3GL2, SH3KBP1, SH3PXD2B, SHANK2, SHANK3, SHARPIN, SHH, SHISA2, SHOX2, SIAH1, SIDT2, SIK3,
SIM1, SIRPA, SIRT1, SIRT2, SIRT3, SIRT6, SIRT7, SIX1, SKIL, SKOR2, SKP2, SLC10A2, SLC11A2, SLC12A1, SLC12A2, SLC12A5, SLC12A6, SLC12A7, SLC13A1, SLC13A5, SLC14A1, SLC14A2, SLC16A1, SLC17A5, SLC17A7,
SLC18A2, SLC19A1, SLC19A3, SLC1A2, SLC20A1, SLC20A2, SLC22A5, SLC24A4, SLC25A12, SLC25A21, SLC25A25, SLC25A4, SLC26A2, SLC26A3, SLC26A5, SLC27A4, SLC27A5, SLC29A1, SLC2A2, SLC2A4, SLC2A8, SLC2A9, SLC30A4, SLC30A5, SLC30A7,
SLC30A8, SLC34A1, SLC35C1, SLC35D1, SLC37A4, SLC38A10, SLC39A13, SLC39A14, SLC39A4, SLC3A1, SLC40A1, SLC45A2, SLC47A1, SLC4A1, SLC4A10, SLC4A2, SLC4A4, SLC51A, SLC5A1, SLC5A2, SLC5A3, SLC6A1, SLC6A19, SLC6A2, SLC6A3,
SLC6A5, SLC6A6, SLC6A8, SLC6A9, SLC7A1, SLC7A10, SLC7A7, SLC9A1, SLIT3, SLITRK1, SLITRK6, SLX4, SMAD3, SMAD7, SMARCA2, SMARCAD1, SMARCAL1, SMC3, SMCO2, SMG1, SMN1, SMOC1, SMPD1, SMPD3, SMS,
SMTN, SNAI2, SNAP25, SNAP47, SNIP1, SNRPN, SNX27, SNX5, SOCS1, SOCS2, SOCS3, SOCS6, SOCS7, SOD2, SOS1, SOST, SOX10, SOX13, SOX18, SOX2, SOX3, SOX6, SOX8, SP1, SP3,
SP4, SP6, SPAG6, SPG7, SPI1, SPINK1, SPP1, SPPL3, SPR, SPRED1, SPRED2, SPRN, SPRY2, SPRY4, SPTA1, SPTB, SPTBN1, SPTBN2, SPTBN4, SQSTM1, SRA1, SRC, SRSF4, SS18L1, SST,
SSTR5, ST14, STAM, STAMBP, STAR, STARD13, STARD4, STAT1, STAT3, STAT5B, STC2, STIM1, STIM2, STK36, STK40, STRA6, STRBP, STUB1, STX11, STX1A, STX1B, SUCO, SULF2, SUMF1, SURF1,
SV2A, SV2B, SYNE1, SYNGAP1, SYNJ1, SYPL2, SYT1, SYT2, SYTL1, SYTL4, TACC3, TACR3, TAL1, TAL2, TAOK2, TARBP2, TASP1, TAX1BP1, TBC1D1, TBC1D2B, TBC1D4, TBX10, TBX15, TBX18, TBX3,
TBX6, TBXT, TCEAL9, TCF12, TCF3, TCF4, TCF7L2, TCIRG1, TDP2, TENM4, TERC, TERF2IP, TERT, TET1, TET2, TF, TFAM, TFAP2A, TFAP2B, TFAP2C, TFCP2L1, TFR2, TG, TGFA, TGFB1,
TGFB2, TGFBI, TGIF1, TGM1, TGM2, TH, THBS3, THBS4, THOC1, THRA, THRB, TIAL1, TICAM1, TIMP1, TIMP3, TIPE2, TK2, TKT, TKTL1, TLE5, TLR2, TLR4, TLR5, TLX2, TMEFF2,
TMEM119, TMEM67, TMEM68, TMIE, TMPRSS6, TMTC3, TNF, TNFAIP1, TNFAIP3, TNFRSF11A, TNFRSF11B, TNFSF11, TNIK, TNIP1, TNKS2, TNNT3, TNS3, TOP2B, TP53, TP53BP1, TP53BP2, TP53INP1, TP73, TPD52L2, TPH2,
TPMT, TPO, TPP2, TPST1, TPST2, TRAF2, TRAF3, TRAF4, TRAF6, TRAFD1, TRAM2, TRAT1, TREX1, TRH, TRIB1, TRIB2, TRIM32, TRIP13, TRPC1, TRPC3, TRPS1, TRPV1, TRPV2, TRPV5, TSFM,
TSHR, TSLP, TSN, TTC39B, TTC7A, TTC8, TTLL1, TTLL4, TTN, TUB, TUBA1A, TUSC2, TUT4, TWIST1, TWIST2, TWSG1, TXNDC2, TYK2, TYRP1, UBA2, UBAP2L, UBB, UBE2A, UBE3A, UBE3B,
UBR1, UBR2, UBR3, UCHL1, UCHL3, UCP1, UGT8, ULK4, UMOD, UNC5C, UNC79, UPK2, USF2, USH1C, USP1, USP14, USP24, USP38, UTF1, VAC14, VAMP1, VAMP2, VAMP8, VAX2, VCP,
VDR, VEGFA, VGF, VIM, VIPR1, VIPR2, VLDLR, VPS54, VTI1B, WASF1, WDR1, WDR37, WDTC1, WFS1, WHRN, WNT2, WNT3, WNT3A, WNT5A, WRN, WWOX, WWTR1, XDH, XIRP1, XIRP2,
XPA, XPNPEP1, XRCC5, XRCC6, XYLB, XYLT1, YIPF6, ZBTB20, ZC3H12A, ZC3H4, ZC3HC1, ZCCHC14, ZDHHC13, ZDHHC17, ZEB1, ZFAND5, ZFHX3, ZFP36, ZFP36L2, ZFX, ZIC1, ZIC3, ZIC4, ZIC5, ZMIZ2,
ZMPSTE24, ZNF148, ZNF384, ZNF385A, ZNF423
